Organism: Mus musculus
Source: miEAA, GO Annotations indirect mature

microRNAs (12):
mmu-miR-10a-5p mmu-miR-133a-3p mmu-miR-206-3p mmu-miR-155-5p mmu-miR-9-5p mmu-miR-1a-3p mmu-miR-22-3p mmu-miR-340-5p mmu-miR-29c-3p mmu-miR-29b-3p mmu-miR-29a-3p mmu-miR-140-5p

microRNA set: positive regulation of male mating behavior (GO:1902437)
